CHAMP1
Homo sapiens, miEAA, miRTarBase mature

microRNAs (6):
hsa-miR-1-3p, hsa-miR-101-3p, hsa-miR-378a-3p, hsa-miR-615-3p, hsa-miR-7-5p, hsa-miR-877-5p
